Curated gene-disease associations, Comparative Toxicogenomics Database
Organism: Homo sapiens
Each line gives the genes, then the name.

SOD2 (PMID 10673208) -> Alveolitis, Extrinsic Allergic
ABCA7 (OMIM 608907) -> Alzheimer Disease 9
APOE (OMIM 607822); PSEN1 (OMIM 607822) -> Alzheimer Disease, Familial, 3, with Spastic Paraparesis and Apraxia
APOE (OMIM 104310) -> Alzheimer disease type 2
APOE (OMIM 606889); PSEN2 (OMIM 606889) -> Alzheimer disease type 4
GUCY2D (OMIM 204000) -> Amaurosis congenita of Leber, type 1
RPE65 (OMIM 204100) -> Amaurosis congenita of Leber, type 2
LCA5 (OMIM 604537) -> Amaurosis congenita of Leber, type 5
NMNAT1 (OMIM 608553) -> Amaurosis congenita of Leber, type 9
CNNM4 (OMIM 217080) -> Amaurosis hypertrichosis
BRAF (PMID 24859340); SMO (PMID 24859340) -> Ameloblastoma
ENAM (PMID 15649948, 17652207); LTBP3 (PMID 25669657); SACK1H (PMID 18484629, 19407157) -> Amelogenesis Imperfecta
MMP20 (OMIM 612529) -> Amelogenesis Imperfecta, Hypomaturation Type, Iia2
WDR72 (OMIM 613211) -> Amelogenesis Imperfecta, Hypomaturation Type, Iia3
ENAM (OMIM 104500) -> Amelogenesis Imperfecta, Type IB
SACK1H (OMIM 130900) -> Amelogenesis Imperfecta, Type III
DLX3 (OMIM 104510) -> Amelogenesis Imperfecta, Type IV
ENAM (OMIM 204650) -> Amelogenesis Imperfecta, Type Ic
LAMB3 (OMIM 104530) -> Amelogenesis imperfecta local hypoplastic form
KLK4 (OMIM 204700) -> Amelogenesis imperfecta pigmented hypomaturation type
AMELX (OMIM 301200) -> Amelogenesis imperfecta, hypoplastic-hypomaturation, X-linked 1
ACY1 (OMIM 609924) -> Aminoacylase 1 deficiency
ST3GAL5 (OMIM 609056) -> Amish Infantile Epilepsy Syndrome
SLC25A19 (OMIM 607196) -> Amish lethal microcephaly
PREP (PMID 18318186) -> Amnesia, Retrograde
APP (PMID 27567873); PSEN1 (PMID 27567873) -> Amyloid Neuropathies
TTR (PMID 10529370, 12707074, 15469931, 20030258) -> Amyloid Neuropathies, Familial
APP (PMID 31939705) -> Amyloid angiopathy
APP (PMID 10821838, 2111584) -> Amyloidosis, Cerebroarterial, App-Related
FGA (PMID 8097946, 8639778); RET (PMID 12864791); TTR (PMID 17701470, 18326041) -> Amyloidosis, Familial
TTR (PMID 9717013) -> Amyloidosis, Hereditary, Transthyretin-Related
IL31RA (OMIM 613955) -> Amyloidosis, Primary Cutaneous
FGA (OMIM 105200) -> Amyloidosis, familial visceral
TARDBP (OMIM 612069) -> Amyotrophic Lateral Sclerosis 10
FIG4 (OMIM 612577) -> Amyotrophic Lateral Sclerosis 11
ALS2 (OMIM 205100) -> Amyotrophic Lateral Sclerosis 2, Juvenile
SETX (OMIM 602433) -> Amyotrophic Lateral Sclerosis 4, Juvenile
SPG11 (OMIM 602099) -> Amyotrophic Lateral Sclerosis 5
FUS (OMIM 608030) -> Amyotrophic Lateral Sclerosis 6, Autosomal Recessive
VAPB (OMIM 608627) -> Amyotrophic Lateral Sclerosis 8
